Organism: Mus musculus
Source: MSigDB 2026.2.Mm, Mammalian Phenotype Ontology

Members (10):
- Dip2a (disco interacting protein 2 homolog A)
- Enam (enamelin)
- Fam83h
- Il1r1 (interleukin 1 receptor, type I)
- Itga11 (integrin alpha 11)
- Mmp14 (matrix metallopeptidase 14 (membrane-inserted))
- Otud7a (OTU domain containing 7A)
- Sp6 (trans-acting transcription factor 6)
- Tcirg1 (T cell, immune regulator 1, ATPase, H+ transporting, lysosomal V0 protein A3)
- Trps1 (transcriptional repressor GATA binding 1)

Gene list: MP_DELAYED_TOOTH_ERUPTION
postponed onset of the growth of the teeth out of the gums
Exact source: MP:0003053
